Organism: Homo sapiens
Source: Enrichr library DisGeNET
Set type: genes associated with a disease
Resource: https://www.disgenet.org

Genes (14):
- IFNG (interferon gamma)
- CCND1 (cyclin D1)
- ALB (albumin)
- MYCN (MYCN proto-oncogene, bHLH transcription factor)
- IL10 (interleukin 10)
- GSTM1 (glutathione S-transferase mu 1)
- SLAMF1 (signaling lymphocytic activation molecule family member 1)
- IL1RN (interleukin 1 receptor antagonist)
- ST11 (suppression of tumorigenicity 11 (pancreas))
- MBL2 (mannose binding lectin 2)
- TP53 (tumor protein p53)
- RETN (resistin)
- MLH1 (mutL homolog 1)
- HLA-B (major histocompatibility complex, class I, B)

Set: Group B streptococcal pneumonia
